BBX (BBX high mobility group box domain containing)
Homo sapiens, ChEA3 tissue library, innate immunity

Content: genes co-expressed with the factor in samples of this tissue

Co-expressed genes (300):
CEP57, SCAPER, TPR, AKAP9, TTBK2, ANKIB1, CLASP1, PHF3, NEK1, RALGPS2, SETD2, CCP110, ZNF292, HACE1, PDS5B, CEP97, GOLGB1, NF1, PDCD4, LANCL1, MIGA1, TBL1XR1, ZNF148, CILK1, HLTF,
ZC3H6, ZKSCAN1, CPLANE1, SCRN3, NSD3, SEPTIN7, RFC1, TNRC6B, TP53BP1, KIAA1958, CSNK2A1, FER, SNAPC3, BLTP1, NXPE3, MBD5, TASOR, PCMTD2, ANGEL2, ZMYM4, HP1BP3, SMC5, CEP290, ANKRD26, CHD6,
MIB1, CUL4B, BOD1L1, NONO, DENND5B, ARID1B, LRRCC1, TOP2B, KAT6B, FAM117B, ATRX, TAF1, SIN3A, TMEM106B, STAU2, ZNF197, SUDS3, AFF3, MATR3, MYO9A, BMPR1A, TMEM231, CSDE1, KMT2A, G3BP2,
ARHGAP5, NUCKS1, ZNF558, ZFP14, SACS, ABLIM1, DDX6, CBX5, SET, EIF4B, CKAP5, ARHGAP19, HNRNPR, TLCD5, CLCN3, ZFP90, ERC1, SLC12A2, ELAPOR2, DDHD2, ANKRD12, FOXK1, RPRD1A, DYNC2H1, ZNF770,
DHX40, PHF6, OGA, RNF20, FTO, IPO9, CNTNAP3B, KLF12, DPY19L4, UBE3A, ZNF638, SANBR, SLC25A36, ZMYM3, UBN2, CDKN1B, FRMD3, RAD17, SRSF5, ZBTB44, TRIM44, USP48, HACD3, RSBN1, EFCAB7,
KIAA1143, HNRNPU, DIPK2A, PHC3, DPY19L3, HERC2, CEP78, PJA2, TCF12, PTPN11, NR2C2, ARHGEF9, SMC3, SETBP1, SMC1A, ACBD5, PLEKHA8, SLC30A9, ALKBH8, CFAP97, FBXW8, ATP2B4, DZIP3, DAAM1, SFT2D3,
MARCHF6, ZNF154, PCNX4, PPP2R5E, SMARCC2, CEP63, MAN1A2, TNKS, KDM3B, PHF14, PHF20L1, KATNAL1, TUT4, PAWR, ZNF286A, PRKCI, NKTR, ADNP, DENR, BICD1, NSD2, TAOK1, USP47, E2F5, EIF4G3,
WDR27, RP11-722G7.1, CASC3, BDP1, SENP2, PTK2, PCMTD1, MTX3, ADAM22, S100PBP, LIX1L, PHIP, PRKCE, RORA, ALMS1, CELF2, SPTBN1, CAMK2D, EXOC5, SBF2, EHBP1, SMARCA2, ZEB1, ZNF644, MBTD1,
CLASP2, AP2B1, ARMCX4, CDH8, MINDY2, CWC27, SPAST, IFT81, ZBTB18, GARRE1, PM20D2, PARG, GAB1, COPG2, PLEKHG4B, DYNC2I1, ZNF532, OSBPL9, IMPACT, TMTC4, CANX, SEPTIN2, DMTF1, PLCB1, CTPS2,
MSI2, SCAI, CLCC1, ZMYM2, ARB2A, RO60, TTC3, EID1, CCDC14, LSM14A, FZD3, APC, AGO1, ARGLU1, SMARCC1, ATAD1, KLHL23, ZNF445, DYNC2LI1, TTLL7, KIF27, ZNF608, TENM4, MTA3, RUFY3,
HNRNPDL, ZDBF2, DCAF17, PRKAB2, BCL11B, GCC2, TSPAN6, PSIP1, LRRC49, SUCO, NKAPD1, MCC, ADGRA3, TMEM170A, KCTD3, ARID4B, HMGB1, RFX3, PCYT1B, TMOD3, MSL1, SEPTIN11, GPSM2, SLC39A10, AKAP11,
ASAP3, ZNF512, ARL10, SCRN1, SCAMP1, KLHL42, PREX2, ZNF385D, ZNF334, SRGAP2C, FAM199X, CFL2, PDE1C, RALGPS1, EXD2, NAP1L1, RCOR3, SKA2, PLEKHG1, PTPN4, GSK3B, FAM161A, ARPP19, NEDD1, ZNF354C
